# Benign Rolandic Epilepsy

Organism: Homo sapiens
Source: Enrichr library DisGeNET
Set type: genes associated with a disease
Resource: https://www.disgenet.org

Genes (21):
ASAH1, CHRNA4, CNTNAP2, CPA6, CSTB, DEPDC5, ERBB2, GABRG2, GRIN2A, KCNQ2, RBFOX1, RBFOX3, RELN, SCN1B, SLC6A1, SNIP1, SPTAN1, SRPX2, STRADA, SZT2, WWOX
